Organism: Homo sapiens
Source: ChEA3 tissue library, lung
Content: genes co-expressed with the factor in samples of this tissue

Co-expressed genes (300):
C1QL2, HHATL, HLA-DQB2, SLC22A31, APOBEC3AP1, IGKV6-21, SPINK14, KRT16P3, SPINK5, KRT16P1, S100A9, ATG9B, B3GNT8, PCP4L1, KRT16P2, CXCL17, MFSD2A, IRX5, AZGP1, PLA2G1B, MID1IP1, WFDC10B, SPINK13, NAPSA, SLC1A7,
IRX2-DT, IGKC, CERS4, ANKRD65, IL34, PEBP4, MMP28, MUC1, CAPN8, TMEM125, RP11-26H16.4, ALOX15B, SFTA2, CPB2, SACK1E, TNFSF12-TNFSF13, FAM20A, GGT2P, BICDL2, PALM3, C4BPA, CEBPA, MAP3K6, LPCAT1, NECAB3,
C2, EPHX1, VWA1, BST2, CTSH, IRX2, WFDC2, DERL3, TMEM63B, SCNN1B, IGFL1P2, PRR15L, PARM1, CYP2B7P, C6, PGGHG, NPEPL1, FUT3, CTNNBIP1, TMEM163, SFTPD, IGHA1, STX10, HYI, GPRC5C,
ANO9, CAMSAP3, SDR16C5, ELMO3, RNF145, ABCA3, ZNF385B, IGKV1D-12, SLC34A2, NPR1, INPP5J, SLC49A3, CDH15, CD81, FOLR1, MPZL2, SELENBP1, SLC26A9, IRX3, NPC2, SLC46A2, ACHE, LGI3, FAM3B, SFTA3,
BCAM, SERPINF2, RAB40C, ATP2C2, STK32A, MVP, CFI, TLE6, AC007325.2, CACNA2D2, SORCS2, SMIM22, HSF4, HLF, DUOXA1, CHI3L1, ESRP2, FAAH, CD74, EPHX3, FCSK, MMP15, RASD1, PLA2G4F, MALL,
SRD5A3, TTC39A, SPACA4, TRIM8, TMPRSS2, HOXD1, KRT20, TMEM176B, PIGR, SLC27A3, C7, SHROOM1, CRTAC1, LMTK3, RAB17, ELAPOR2, LAMP3, TJP3, BOK, TCEA3, RARRES2, KCNK5, RAP1GAP, MAPK13, S100A8,
GGTLC5P, LRRC52, RHOBTB2, MIB2, KNDC1, SYNDIG1L, PPP1R13B, SDC4, RTN4RL1, GGT3P, WIF1, CNKSR1, DMBT1, IVD, LRRK2, LIPM, FHOD1, RASGRF1, ERN2, SLC43A3, BMP3, PLAAT5, GALE, KCNS3, SNX30,
CCDC159, ENKD1, DRAM1, C16orf89, SNX25, HDAC11, IGHG2, SFTPA1, SLCO4C1, SOD3, SEMA4A, MYBPHL, CRB3, STARD10, TMEM87A, LRRC4, CYB561, CLCN7, CEBPD, PIGQ, ZNF444, HSD17B4, TXNDC11, C4A, BSPRY,
ZDHHC1, ABCC6, FBXW4, CDK18, TLE5, NOXA1, HOPX, PARP10, GPD1L, MAPKAPK2, NKX2-1, ENTPD3, DENND2B, CYB5A, PRSS8, RASSF7, GLB1L3, SCPEP1, SERPINA1, RNASE1, HLA-DRB1, CES1P1, HLA-DMA, B4GALNT3, DUOX1,
CACNB1, RILP, TLE2, AHCYL2, HPN, HTRA3, HLA-DPB1, IDUA, AQP3, MCCC1, ABCA7, CACHD1, MPND, UCP1, RP11-872D17.8, CCDC42, CCNJL, PRG3, HLA-DOA, NADK, ITPKC, ALKAL2, CYP4X1, C1orf116, CD164L2,
MGRN1, CCT8P1, IGHA2, CADPS2, HLA-DRB4, GUCD1, CLIC2, SFTPB, F11, NUB1, NME3, NUDT16, PXMP4, IGLV1-36, AK1, C11orf96, BAIAP2, ACADL, ST6GALNAC4, INMT-MINDY4, AMPD1, ITGB6, SUSD2, RENBP, USP54,
CTD-2027I19.2, BAK1P1, CDKL2, SERPINB1, ENPP3, SPSB2, CLIC6, STAC2, ETV1, IGLV2-28, AGPAT2, HYAL1, DNAJB2, KIFC2, HDAC10, CNDP2, CNOT12, NR0B2, FMO5, MKNK2, RP11-206P5.2, DUSP6, IRF7, TCIM, CTD-2026G22.1

Transcription factor: IRX6 (iroquois homeobox 6)
